single-stranded DNA helicase activity
Gallus gallus, Gene Ontology annotations

Catalysis of the reaction: ATP + H2O = ADP + phosphate, in the presence of single-stranded DNA; drives the unwinding of a DNA helix.

Identifier: GO:0017116
Synonyms: single-stranded DNA-dependent ATP-dependent DNA helicase activity; single-stranded DNA-dependent ATPase activity; ssDNA-dependent ATP-dependent DNA helicase activity; ssDNA-dependent ATPase activity
Parent terms: is a DNA helicase activity
Child terms with annotated genes: single-stranded 3'-5' DNA helicase activity (2)
Aspect: molecular function
Evidence codes: IBA biological aspect of ancestor; IEA electronic annotation; ISS sequence or structural similarity

Genes annotated directly (7):
- CHTF18 (chromosome transmission fidelity factor 18): contributes to, IBA; IEA
- DNA2 (DNA replication helicase/nuclease 2): enables, IEA; ISS
- HELB (DNA helicase B): enables, IBA; IEA
- HELQ (helicase, POLQ-like): enables, IBA
- PIF1 (PIF1 5'-to-3' DNA helicase): enables, IEA
- POLQ (DNA polymerase theta): enables, IEA
- WRNIP1 (Werner helicase interacting protein 1): enables, IBA

Genes annotated directly: contributes to, IEA (4):
CHTF8, RFC3, RFC4, RFC5

Genes annotated directly: contributes to, IBA (5):
MCM4, MCM3, MCM2, MCM9, MCM8

Further genes annotated to more specific terms (1):
MCM6
